Organism: Homo sapiens
Source: Probes & Drugs

Targets (6):
- DRD1 (dopamine receptor D1): biochemical pActivity 7.47
- DRD2 (dopamine receptor D2): biochemical pActivity 7.47
- DRD3 (dopamine receptor D3): biochemical pActivity 7.47
- DRD4 (dopamine receptor D4): biochemical pActivity 7.47
- DRD5 (dopamine receptor D5): biochemical pActivity 7.47
- SLC6A3 (solute carrier family 6 member 3): biochemical pActivity 7.96

Compound: PD046009
